Structure: malleus pre-cartilage condensation
Species: Mus musculus
Database: Alliance of Genome Resources curated wild-type expression
Identifier: EMAPA:17826
Parent terms: is a ossicle pre-cartilage condensation
Aspect: anatomical structure

Genes expressed here (11):
- Dlx2 (distal-less homeobox 2): (TS21, RNA in situ) PMID:7893603
- Cytl1 (cytokine-like 1): (TS21, RNA in situ) PMID:15031101
- Nkx3-2 (NK3 homeobox 2): (TS20, RNA in situ) PMID:25902370
- Sox9 (SRY (sex determining region Y)-box 9): (TS21, RNA in situ) PMID:18096605; (TS21, RNA in situ) PMID:32319178; 1 more
- Msx1 (msh homeobox 1): (TS21, RNA in situ) PMID:12701100
- Mir23b (microRNA 23b): (TS20, RNA in situ) PMID:27471470
- Msx2 (msh homeobox 2): (TS21, RNA in situ) PMID:12701100
- Col2a1 (collagen, type II, alpha 1): (TS21, RNA in situ) PMID:15031101
- Bmp4 (bone morphogenetic protein 4): (TS21, RNA in situ) PMID:12701100
- Hoxa2 (homeobox A2): (TS21, immunohistochemistry) PMID:30268353
- Acan (aggrecan): (TS20, RNA in situ) PMID:25902370
